Organism: Mus musculus
Source: Rat Genome Database disease ontology annotations
Evidence codes: IDA direct assay; IEP expression pattern; IMP mutant phenotype; ISO sequence orthology

Genes annotated directly (51):
- Igf1r (insulin-like growth factor I receptor): disease progression, IEP PMID:25442907 | treatment, ISO PMID:25862373; ISO PMID:26452103; ISO PMID:8692980
- Raf1 (Raf1 proto-oncogene, serine/threonine kinase): treatment, ISO PMID:15754006
- Chuk (conserved helix-loop-helix ubiquitous kinase): treatment, IDA PMID:26379052
- Pdgfra (platelet derived growth factor receptor, alpha polypeptide): ISO PMID:7524068
- Dnmt3a (DNA methyltransferase 3A): IEP PMID:17178860
- Akt3 (Akt serine/threonine kinase 3): treatment, ISO PMID:20638364
- Fgfr1 (fibroblast growth factor receptor 1): IDA PMID:18068632; IEP PMID:23576558
- Ncoa2 (nuclear receptor coactivator 2): ameliorates, ISO PMID:25664849
- Chd4 (chromodomain helicase DNA binding protein 4): ISO PMID:28486105
- Ikbkb (inhibitor of kappaB kinase beta): treatment, ISO PMID:27196761
- Birc6 (baculoviral IAP repeat-containing 6): ameliorates, ISO PMID:31964418
- Tmprss2 (transmembrane protease, serine 2): disease progression, ISO PMID:18338334
- Pik3ca (phosphatidylinositol-4,5-bisphosphate 3-kinase catalytic subunit alpha): ISO from ClinVar PMID:15016963
- Ccne2 (cyclin E2): IEP PMID:25315431
- Adipoq (adiponectin, C1Q and collagen domain containing): susceptibility, ISO PMID:21397927
- Kdr (kinase insert domain protein receptor): ISO PMID:17491265; ISO PMID:20808233
- Tert (telomerase reverse transcriptase): treatment, IMP PMID:19903903
- Trp53 (transformation related protein 53): ISO from ClinVar PMID:11370630; ISO from ClinVar PMID:26619011
- Idh1 (isocitrate dehydrogenase 1 (NADP+), soluble): ISO from ClinVar PMID:18772396
- Camk2n1 (calcium/calmodulin-dependent protein kinase II inhibitor 1): treatment, ISO PMID:25003983
- Pik3cb (phosphatidylinositol-4,5-bisphosphate 3-kinase catalytic subunit beta): treatment, ISO PMID:18755892
- Grb2 (growth factor receptor bound protein 2): ISO PMID:26103942
- Creb3l4 (cAMP responsive element binding protein 3-like 4): ISO PMID:11830526; ISO PMID:17270658
- Jun (Jun proto-oncogene, AP-1 transcription factor subunit): disease progression, ISO PMID:9748134
- Pdpk1 (3-phosphoinositide dependent protein kinase 1): treatment, IMP PMID:17562488
- Map2k1 (mitogen-activated protein kinase kinase 1): disease progression, ISO PMID:12688676
- Fgf2 (fibroblast growth factor 2): disease progression, ISO PMID:14522896
- Braf (B-Raf proto-oncogene, serine/threonine kinase): ISO PMID:19079609
- Cd9 (CD9 antigen): disease progression, ISO PMID:17406028
- Dnmt1 (DNA methyltransferase 1): IEP PMID:17178860
- Ilk (integrin linked kinase): disease progression, ISO PMID:11448915
- Pdgfa (platelet derived growth factor, alpha): ISO PMID:7524068
- Stat1 (signal transducer and activator of transcription 1): disease progression, ISO PMID:9748134
- Adipor1 (adiponectin receptor 1): susceptibility, ISO PMID:21397927
- Myc (Myc proto-oncogene, bHLH transcription factor): ISO PMID:14522256; ISO PMID:20195545
- Birc7 (baculoviral IAP repeat-containing 7): exacerbates, ISO PMID:31964418
- Clu (clusterin): treatment, ISO PMID:24118288
- Insr (insulin receptor): treatment, ISO PMID:26452103
- Ccnb1 (cyclin B1): severity, ISO PMID:10193948
- Hras (Hras proto-oncogene, GTPase): ISO from ClinVar PMID:11150980
- Ar (androgen receptor): treatment, ISO PMID:18439064
- Akt2 (Akt serine/threonine kinase 2): treatment, ISO PMID:20638364
- Akt1 (Akt serine/threonine kinase 1): treatment, ISO PMID:20638364
- Dnmt3b (DNA methyltransferase 3B): IEP PMID:17178860
- Nfkbia (nuclear factor of kappa light polypeptide gene enhancer in B cells inhibitor, alpha): IDA PMID:15712212 | severity, ISO PMID:15073126
- Mapk1 (mitogen-activated protein kinase 1): treatment, IDA PMID:22139534; ISO PMID:28492138
- Bin1 (bridging integrator 1): ISO PMID:12532338
- Rela (Rela proto-oncogene, NFKB subunit): disease progression, IEP PMID:15712212; ISO PMID:15073126
- Pam (peptidylglycine alpha-amidating monooxygenase): ISO PMID:11221851
- Ctnnb1 (catenin beta 1): ISO from ClinVar PMID:10192393
- Prkcq (protein kinase C, theta): ISO PMID:8180127

Disease: prostate adenocarcinoma
A prostate carcinoma that derives from epithelial cells of glandular origin.
Identifier: DOID:2526
Synonyms: adenocarcinoma of prostate; prostatic adenocarcinoma
Parent terms: is a prostate carcinoma; is a adenocarcinoma
